# N,N-dimethylaniline monooxygenase activity

Organism: Candida parapsilosis CDC317
Source: Gene Ontology annotations
Aspect: molecular function
Evidence codes: IEA electronic annotation

Catalysis of the reaction: N,N-dimethylaniline + NADPH + H+ + O2 = N,N-dimethylaniline N-oxide + NADP+ + H2O.

Genes annotated directly: enables, IEA (8):
- CPAR2_103140 (flavin-containing monooxygenase)
- CPAR2_103150 (flavin-containing monooxygenase)
- CPAR2_104940 (uncharacterized protein)
- CPAR2_207090 (flavin-containing monooxygenase)
- CPAR2_207100 (flavin-containing monooxygenase)
- CPAR2_207110 (flavin-containing monooxygenase)
- CPAR2_207130 (flavin-containing monooxygenase)
- CPAR2_807180 (uncharacterized protein)

Identifier: GO:0004499
Synonyms: dimethylaniline monooxygenase (N-oxide-forming) activity; methylphenyltetrahydropyridine N-monooxygenase activity
Parent terms: is a oxidoreductase activity, acting on paired donors, with incorporation or reduction of molecular oxygen, NAD(P)H as one donor, and incorporation of one atom of oxygen
